Organism: Homo sapiens
Source: Enrichr library ARCHS4 IDG Coexp
Set type: genes whose expression correlates most with the named gene across public RNA-seq samples
Resource: http://amp.pharm.mssm.edu/archs4

Genes (299):
RAB3A, ABCA2, SLC24A2, GRIN2C, CPNE6, PNMA8B, SLC22A17, PRKCG, KCNS1, SRCIN1, CHD5, HSPA12A, ARNT2, SEPTIN8, NAP1L2, SMIM43, PRKAR1B, KIF1A, PITPNM3, CACNG3, SV2A, SPTBN4, CNTNAP1, CAMKK2, ATP1A2,
NPTXR, CALM1, SLC6A17, KCNC2, MTURN, MAPK8IP1, PPFIA3, STXBP1, GALNT17, ADCY1, PI4KA, SCN4B, SCN1B, KIAA1549L, B3GAT1, BRSK2, JPH3, MPPED1, MGAT5B, ATP6V1G2, ADAM11, ATP1A3, DLGAP3, ADORA1, CAMKK1,
BRSK1, JPH4, MAPK8IP2, PNMA3, CLCN4, TTBK1, VSNL1, NCDN, RASGRF1, SCAMP5, ATP2B3, MAPT, FRMPD4, RPH3A, DTNA, SCN8A, PAQR6, SYT7, GABRD, HPCA, MAPK8IP3, RAB11FIP4, KCNT1, KIF3C, MCF2L,
CPLX1, MAG, CLSTN1, KCNH3, SYP, CCK, NMNAT2, KNDC1, RAP1GAP, KLC2, PTGDS, KCNJ9, KIF5A, RBFOX1, SLC6A7, NPTX1, TPPP, VXN, CLIP3, PPP2R2C, NYAP1, NRXN2, SMIM10L2A, DYNC1I1, SYNPR,
KCNA2, GNAO1, DIRAS2, RCAN2, IQSEC3, TMOD2, SLC1A2, ARHGEF4, CAMK2N1, DNAJB2, DNAJC6, ARHGEF9, YWHAH, CALN1, CADM3, PSD, ZNF365, STX1B, UNC5A, PRRT2, KCNA1, SYT11, PRR18, APLP1, SPARCL1,
SYNGR3, AGAP2, CARNS1, HCN2, DLG4, SNAP25, GRAMD1B, TSPAN7, LMTK1, UNC13A, KCNH1, PCDHGC5, RBFOX3, RUNDC3A, CNDP1, CABP1, RIMS3, NXPH3, FRRS1L, HPCAL4, CHRM1, TCEAL6, CDH22, GABRA1, GPRC5B,
ARHGDIG, CALM3, TEF, GAS7, SLC8A2, CBLN3, GABRA6, KCNC3, OTUD7A, PLEKHB1, GDI1, YWHAG, IDS, RTN3, KCNQ2, FBXO41, PRRT1, SPOCK1, SLC25A23, RAPGEF4, PHYHIP, DLGAP1, HAPLN4, MAP3K10, MAP1A,
DNM3, NCS1, HTR5A, CEND1, ANKRD24, DIRAS1, NAPB, MAPRE3, LGI3, MDGA1, PRKCZ, NGEF, THRA, PPP3R1, ATP2B2, CAMTA2, EPB41L1, SCN2A, NDRG2, NECAB1, CHST1, SH3GL2, STMN3, TMEM151B, CBLN1,
ARHGEF25, CRTC1, PREPL, ADAM22, CPLX2, SULT4A1, KIFC2, LYNX1, SV2B, GABBR1, CNKSR2, CASKIN1, RP5-1187M17.10, OPCML, PACSIN1, CAMK2A, DNM1, LRTM2, CADM2, SEPTIN3, GALNT9, SYT2, ASPNAT, GPR158, ADGRB2,
NRN1, OLFM1, B4GAT1, GNG7, ATP1B2, FAM163B, GABBR2, ENO2, CDK5R2, MT3, PHF24, AK5, SYT1, LONRF2, FAM131B, APBB1, APBA1, STX1A, DDN, LMTK3, PPFIA4, TMEM151A, BSN, FAIM2, KIAA0513,
TIAM1, CHN1, PKD1, TMEM178A, SEPTIN5, NRGN, MBP, DOCK3, PDZD4, SPRYD3, PRKCE, SHANK1, TUBB4A, GRIN2A, PSD3, SNAP91, RAB6B, SYN1, GPR162, TOM1L2, SEPTIN4, GABARAPL1, CLSTN3, IQSEC2, CA11,
DLG2, PGBD5, KBTBD11, GRM4, KCNC1, CALY, KCNJ4, CNP, SHC3, SYN2, DPP6, VAMP2, GRIN1, PDXP, SNPH, NDRG4, PEX5L, TMEM59L, SYNGR1, SNCB, CAMK2B, SLC17A7, MOBP, TMEM130

Gene list: SCN2B IDG ionchannel ARCHS4 coexpression
